gtp biosynthetic process
Homo sapiens, Harmonizome dataset GO Biological Process Annotations

The chemical reactions and pathways resulting in the formation of GTP, guanosine triphosphate. (Gene Ontology, GO_0006183)

Link: http://amigo.geneontology.org/amigo/term/GO:0006183
Set type: biological process
Association: gene-biological process associations from curated gene annotations
Measurement: association by literature curation

Genes (9):
- NME9 (NME/NM23 family member 9)
- NME6 (NME/NM23 nucleoside diphosphate kinase 6)
- NME8 (NME/NM23 family member 8)
- NME7 (NME/NM23 family member 7)
- NME3 (NME/NM23 nucleoside diphosphate kinase 3)
- RP2 (RP2 activator of ARL3 GTPase)
- NME1 (NME/NM23 nucleoside diphosphate kinase 1)
- NME5 (NME/NM23 family member 5)
- NME4 (NME/NM23 nucleoside diphosphate kinase 4)
